Organism: Bos taurus
Source: Gene Ontology annotations
Aspect: biological process
Evidence codes: IEA electronic annotation

Genes annotated directly: involved in, IEA (19):
- ATP10A (ATPase phospholipid transporting 10A (putative))
- PCTPC (phosphatidylcholine transfer protein C)
- ABCA4 (ATP binding cassette subfamily A member 4)
- PITPNA (phosphatidylinositol transfer protein alpha)
- ATP8A1 (ATPase phospholipid transporting 8A1)
- ATP8A2 (ATPase, aminophospholipid transporter, class I, type 8A, member 2)
- ATP11A (ATPase phospholipid transporting 11A)
- PTCH1 (patched 1)
- MFSD2A (MFSD2 lysolipid transporter A, lysophospholipid)
- ATP10B (ATPase phospholipid transporting 10B (putative))
- ABCA1 (ATP binding cassette subfamily A member 1)
- ATP10D (ATPase phospholipid transporting 10D (putative))
- PITPNM1 (phosphatidylinositol transfer protein membrane associated 1)
- ATP11B (ATPase phospholipid transporting 11B (putative))
- ATP8B3 (ATPase phospholipid transporting 8B3)
- ABCA3 (ATP binding cassette subfamily A member 3)
- PITPNB (phosphatidylinositol transfer protein beta)
- ATP8B2 (ATPase phospholipid transporting 8B2)
- ABCG1 (ATP binding cassette subfamily G member 1)

Further genes annotated to more specific terms (37):
XKR8 ABCB4 LOC112441535 ATG9A PLSCR3 ANO3 PLSCR5 LOC516849 ABCA2 CDC50B XKR6 TMEM63B CDC50C PLSCR2 ATG9B SERINC2 CLPTM1L ABCA7 SLC66A2 XKR4 VDAC2 SERINC3 TRPC5 ATP8B4 CDC50A
ABCB1 ATP8B1 LOC536660 XKR7 ATP9B RFT1 ANO4 ATP11C PLSCR4 PLSCR1 VMP1 ATP9A

GO term: lipid translocation
The translocation, or flipping, of lipid molecules from one monolayer of a membrane bilayer to the opposite monolayer.
Identifier: GO:0034204
Synonyms: intramembrane lipid transfer
Parent terms: is a lipid transport; is a regulation of membrane lipid distribution
Child terms with annotated genes: glycolipid translocation (1); phospholipid translocation (41); sphingolipid translocation (3)
